GO term: tryptophan transport
Species: Mus musculus
Database: Gene Ontology annotations
Description: The directed movement of tryptophan, 2-amino-3-(1H-indol-3-yl)propanoic acid, into, out of or within a cell, or between cells, by means of some agent such as a transporter or pore.
Identifier: GO:0015827
Parent terms: is a amino acid transport; is a aromatic amino acid transport
Child terms with annotated genes: L-tryptophan transmembrane transport (1)
Aspect: biological process
Evidence codes: IEA electronic annotation; IMP mutant phenotype; ISO sequence orthology; ISS sequence or structural similarity

Genes annotated directly (7):
- Ace2 (angiotensin converting enzyme 2): involved in, IMP PMID:22837003
- Slc16a10 (solute carrier family 16 (monocarboxylic acid transporters), member 10): involved in, IEA
- Slc36a4 (solute carrier family 36 (proton/amino acid symporter), member 4): involved in, ISS; ISO
- Slc3a2 (solute carrier family 3 (activators of dibasic and neutral amino acid transport), member 2): involved in, ISS; ISO; IEA
- Slc7a5 (solute carrier family 7 (cationic amino acid transporter, y+ system), member 5): involved in, ISO; IEA
- Slc7a8 (solute carrier family 7 (cationic amino acid transporter, y+ system), member 8): involved in, IMP (part of choroid plexus epithelial cell) PMID:32046769
- Slco3a1 (solute carrier organic anion transporter family, member 3a1): involved in, ISS; IEA; ISO
